Pathway: Thrombopoietin
Species: Mus musculus
Database: Institute of Bioinformatics, Enrichment Map gene sets
Note: members projected from human orthologs

Genes (11):
Stat5b Shc1 Foxo3 Mapk1 Mpl Gab1 Map2k1 Jak2 Mapk3 Atxn2l Stat3
